GO term: alkali metal ion binding
Species: Escherichia coli K-12
Database: Gene Ontology annotations
Description: Binding to an alkali metal ion; alkali metals are those elements in group Ia of the periodic table, with the exception of hydrogen.
Identifier: GO:0031420
Parent terms: is a metal ion binding
Child terms with annotated genes: potassium ion binding (13); sodium ion binding (3); lithium ion binding (1)
Aspect: molecular function
Evidence codes: IDA direct assay

Genes annotated directly (1):
- lacZ (beta-galactosidase): enables, IDA PMID:11732897; IDA PMID:4860414

Further genes annotated to more specific terms (16):
- kbp (K(+) binding protein)
- kdpA (K(+) transporting P-type ATPase subunit KdpA)
- metK (methionine adenosyltransferase)
- mltB (membrane-bound lytic murein transglycosylase B)
- mnmE (5-carboxymethylaminomethyluridine-tRNA synthase GTPase subunit)
- pflA (pyruvate formate-lyase activating enzyme)
- putP (proline:Na(+) symporter)
- pykA (pyruvate kinase 2)
- pykF (pyruvate kinase 1)
- suhB (Nus factor SuhB)
- tcdA (tRNA threonylcarbamoyladenosine dehydratase)
- tnaA (tryptophanase)
- trkG (Na(+)-dependent K(+) transporter TrkG)
- trkH (K(+) transporter TrkH)
- udp (uridine phosphorylase)
- ygdG (flap endonuclease)
